# autosomal recessive pyridoxine-refractory sideroblastic anemia 2

Organism: Homo sapiens
Source: Alliance of Genome Resources disease annotations
Evidence codes: IAGP association of genotype and phenotype

A sideroblastic anemia that is characterized by microcytic hypochromic anemia and iron overload, and has material basis in autosomal recessive inheritance of mutation in the SLC25A38 gene.

Associated genes (1):
- SLC25A38 (solute carrier family 25 member 38): implicated, IAGP

Identifier: DOID:0060065
Synonyms: autosomal recessive pyridoxine-refractory sideroblastic anaemia 2; pyridoxine-refractory autosomal recessive sideroblastic anaemia; pyridoxine-refractory autosomal recessive sideroblastic anemia; pyridoxine-refractory sideroblastic anemia 2; SIDBA2; SIDEROBLASTIC ANEMIA 2
Parent terms: is a autosomal recessive disease; is a sideroblastic anemia
